# GMP biosynthetic process

Organism: Pseudomonas aeruginosa PAO1
Source: Gene Ontology annotations
Aspect: biological process
Evidence codes: IBA biological aspect of ancestor; IEA electronic annotation

The chemical reactions and pathways resulting in the formation of GMP, guanosine monophosphate.

Genes annotated directly (2):
- guaA (GMP synthase): involved in, IEA; IBA
- guaB (inosine 5'-monophosphate dehydrogenase): involved in, IEA

Further genes annotated to more specific terms (1):
PA4645

Identifier: GO:0006177
Synonyms: GMP anabolism; GMP biosynthesis; GMP formation; GMP synthesis
Parent terms: is a purine ribonucleotide biosynthetic process; is a purine ribonucleoside monophosphate biosynthetic process; is a GMP metabolic process
Child terms with annotated genes: GMP salvage (1)
